Organism: Homo sapiens
Source: Harmonizome dataset HuGE Navigator Gene-Phenotype Associations
Set type: phenotype
Association: gene-phenotype associations by automated GWAS curation
Measurement: genetic association by text-mining

Genes (12):
CYP17A1 GSTM1 HSD17B1 ESR1 CYP19A1 CYP1A1 TNF CYP1A2 ABCB1 GSTP1 AR CYP11A1

Set: Fibrocystic Breast Disease
